Set: A204_SOFT_TISSUE
Species: Homo sapiens
Database: Harmonizome dataset CCLE Cell Line Proteomics
Description: Embryonal Rhabdomyosarcoma cell line (Cancer Cell Line Encyclopedia)
Link: https://depmap.org/portal/cell_line/A204_SOFT_TISSUE
Set type: cell line
Association: gene-cell line associations by differential expression of genes across cell lines
Measurement: protein expression by mass spectrometry

Genes (327):
PI4K2B, SLC9D1, RHBDF1, MASTL, TICAM1, ZBTB14, PSG3, AFAP1L1, RNF185, PLEKHA6, TMOD2, COMMD6, RBM4B, VPS50, FOXO3, AMIGO2, MTBP, SET, CAPN5, ANAPC2, PALM2AKAP2, GLRX2, SNTB1, LAPTM4B, VAV2,
EEF2K, PCBP2, ST3GAL4, OTX1, MYC, CAPN15, SLIT1, DDX49, DYNLL1, ASH1L, TMEM41A, CRYM, SDHC, BLOC1S3, RPL3, PCBP3, QSOX1, TIMM17A, ANXA5, RIMOC1, PSMC3, CELSR2, DLG1, PRR11, CDC73,
ADD2, HUWE1, UQCC1, DDX51, HLA-B, RAB33B, ERCC6, RAB35, POLR1D, CENPS, TRIM4, MCRIP2, CT45A1, PXN, IPO11, LPCAT2, EFNA1, TMEM41B, H1-4, IVL, EEF1D, SLC50A1, STK11, MAD2L2, CTCF,
TAF8, UBE2O, PCNA, ATP1A4, G3BP2, STK32C, EIF2S1, SMC3, ACP6, PDLIM3, CCN1, OSBPL10, RAB38, DENND11, THY1, ETNK1, UPRT, MLF1, TMEM97, SORBS1, PLCD3, PACC1, FAM110A, CDKN1B, SLC12A5,
DYNC2H1, CELF2, RPAIN, DNAJA1, MED16, RIGI, JDP2, TAGLN3, HBS1L, SYNGR2, PUSL1, KYNU, PPTC7, SLC25A19, RECQL, GDI2, FRMD8, CEP43, BCL11B, SCN11A, CADM4, UXT, MALSU1, DCAF8L2, CMIP,
CSRP3, DHX37, ABAT, RMP64, RANBP17, ORC5, COL1A1, CHMP1A, TUFM, EMB, ADARB1, FRMD6, RPL31, CCNYL1, SLC38A5, ELOF1, COLEC12, TSPAN13, TRIOBP, RABAC1, PFKFB2, CCAR2, MPC1, SYNPO, COX6A1,
PPHLN1, ZNF644, IKZF1, METAP1, PSMD4, SERBP1, NCOR1, VIL1, HSD17B8, MRPS11, TBC1D22A, ECT2, ICAM1, MGAT4B, BABAM2, FDFT1, SART3, LLPH, GEMIN4, FECH, NCBP3, PLCB3, MANF, YES1, ACAP1,
BCL11A, ZNF512, MED11, FAM50B, SEC24B, ZC3HAV1, MTA1, DAGLB, ABCC4, PHB1, ZYG11B, ACAD11, NEK7, CLIC1, PSMA4, POM121, DUS3L, DDX55, GNPAT, FLYWCH1, ACSS2, MED19, LRRC7, BRMS1L, CCND1,
GIGYF2, SLC6A6, DENND4A, CBX1, TLE3, RANBP1, ANXA8, NFKBIL1, CENPF, PPP2R3C, ADRM1, DLGAP5, SMC5, NECAP2, AHCYL1, SNAP23, ETFB, PCCB, LARP1B, IL1RAP, SHROOM3, EIF5B, IPO9, GPRIN1, RAVER2,
NR3C2, PLK1, WDR24, MTCH1, CEP83, CEP78, PRUNE1, TOP1, UGT1A10, ZNF706, DNAJB6, PIEZO2, PPWD1, AP3B1, CALB2, UBE2E1, CYRIA, FRMD4A, SASH3, ATP11C, SKP1, S100A16, BOD1L1, MARCHF6, PTGES2,
VARS1, ZNF280C, FYTTD1, ANXA4, PTPRM, MYO1D, NRCAM, FNBP1L, NAA15, MRPS15, VIRMA, MAGEA10, TTYH3, MRPL40, MRPL39, SLC52A1, HLA-A, IL13RA1, PRKRIP1, SETD7, TNFRSF21, SLC29A2, IQGAP3, IKBKG, ERP44,
PPID, VRK2, PHIP, ABHD16A, ZNHIT3, SERPINB4, HMOX2, PRDX2, MAPKAP1, TAF9, ATP5PB, TCERG1, SHARPIN, SRCAP, SBF2, MTX2, ECPAS, FLNC, CALU, U2AF1, ZNF143, PKP2, POLR1F, MCM8, TSPAN3,
CBFA2T3, ATP12A, HNRNPUL2, KAT14, RRP1B, PNKD, RANBP10, PDCD4, PSPH, CMTM7, ZFTRAF1, VDAC3, KRT10, MRPL48, PRPF31, MTOR, KDM5A, SIGMAR1, STX3, C1orf116, NMNAT3, METTL14, ABCB4, NUP133, NARS2,
HCRTR1, COBLL1
